# nuclear receptor-mediated steroid hormone signaling pathway

Organism: Caenorhabditis elegans
Source: Gene Ontology annotations
Aspect: biological process
Evidence codes: IEA electronic annotation

A nuclear receptor-mediated signaling pathway initiated by a steroid binding to an intracellular receptor of the nuclear receptor protein family, and ending with regulation of a downstream cellular process, e.g. transcription.

Genes annotated directly (1):
- nhr-64 (Nuclear hormone receptor family member nhr-64): involved in, IEA

Further genes annotated to more specific terms (1):
- T26E3.4 (RWD domain-containing protein)

Identifier: GO:0030518
Synonyms: intracellular steroid hormone receptor signaling pathway
Parent terms: is a steroid hormone receptor signaling pathway; is a nuclear receptor-mediated signaling pathway
Child terms with annotated genes: androgen receptor signaling pathway (1)
